microRNA set: GO0007010 cytoskeleton organization
Species: Homo sapiens
Database: miEAA, miRWalk GO mature

microRNAs (101):
hsa-miR-141-3p, hsa-miR-590-3p, hsa-miR-192-5p, hsa-miR-93-3p, hsa-miR-423-3p, hsa-miR-133a-3p, hsa-miR-32-5p, hsa-miR-1301-3p, hsa-miR-505-5p, hsa-miR-455-3p, hsa-miR-330-3p, hsa-miR-1915-5p, hsa-miR-186-5p, hsa-miR-373-3p, hsa-miR-92a-3p, hsa-miR-378a-3p, hsa-miR-182-5p, hsa-miR-877-3p, hsa-miR-877-5p, hsa-miR-130b-3p, hsa-miR-195-5p, hsa-miR-26a-5p, hsa-miR-328-3p, hsa-miR-103a-3p, hsa-miR-92b-3p,
hsa-miR-125a-5p, hsa-miR-1226-3p, hsa-miR-122-5p, hsa-miR-30c-5p, hsa-miR-100-5p, hsa-miR-335-5p, hsa-miR-429, hsa-miR-331-3p, hsa-miR-375-3p, hsa-miR-9-5p, hsa-miR-324-5p, hsa-miR-145-5p, hsa-miR-200a-3p, hsa-miR-378a-5p, hsa-miR-374b-5p, hsa-miR-215-5p, hsa-miR-484, hsa-miR-425-5p, hsa-miR-423-5p, hsa-miR-200b-3p, hsa-miR-17-5p, hsa-miR-615-3p, hsa-miR-23b-3p, hsa-miR-15a-5p, hsa-miR-19b-3p,
hsa-miR-19a-3p, hsa-miR-29b-3p, hsa-let-7a-5p, hsa-miR-149-5p, hsa-miR-16-5p, hsa-miR-760, hsa-miR-106a-5p, hsa-miR-199a-3p, hsa-miR-1260b, hsa-miR-200c-3p, hsa-miR-1914-5p, hsa-let-7e-5p, hsa-miR-34a-5p, hsa-let-7b-5p, hsa-miR-98-5p, hsa-miR-132-3p, hsa-miR-744-5p, hsa-miR-24-3p, hsa-miR-18a-3p, hsa-miR-125b-5p, hsa-miR-106b-5p, hsa-miR-1-3p, hsa-miR-183-5p, hsa-miR-185-5p, hsa-miR-320a-3p,
hsa-miR-93-5p, hsa-miR-27b-3p, hsa-miR-151a-3p, hsa-miR-1229-3p, hsa-miR-218-5p, hsa-miR-151a-5p, hsa-miR-1296-5p, hsa-miR-30a-5p, hsa-miR-18a-5p, hsa-miR-155-5p, hsa-miR-193b-3p, hsa-miR-124-3p, hsa-let-7c-5p, hsa-miR-1224-5p, hsa-miR-26b-5p, hsa-miR-128-3p, hsa-miR-21-5p, hsa-miR-196a-5p, hsa-miR-30a-3p, hsa-miR-33a-5p, hsa-miR-148b-3p, hsa-miR-10a-5p, hsa-miR-324-3p, hsa-miR-346, hsa-miR-3934-5p,
hsa-miR-7-5p
